# ZNF660 (zinc finger protein 660)

Organism: Homo sapiens
Source: ChEA3 tissue library, endocrine glands
Content: genes co-expressed with the factor in samples of this tissue

Co-expressed genes (300):
RP11-503N18.5, CA14, KLRG1, GOLGA6L22, EFCAB12, SCML4, ZNF90P1, VMAC, ZNF492, UTS2B, CTC-512J14.7, RP11-280O24.3, TBPL2, RP11-382D8.5, ZNF321P, ALDH8A1, RP11-69M1.3, ADGRG4, RP11-560G2.2, KIAA2012, C4BPA, MYT1L, RP11-522B15.6, DCC, CYP4F22,
CTD-2301A4.1, MTCO1P14, RP11-606M12.1, ZNF584, CHRM2, KCNC2, RIMKLA, GGTA1P, CACNA1G, ICA1L, RP11-254B13.4, RP11-270M14.1, CXorf38, HNRNPA1P40, TACR2, GMEB1, RP11-745A24.2, SAMD15, NPAS3, MSANTD1, NUCLEOLINP1, TNIP3, OSBPL6, FAM174C, ZNF425,
GCC1, GRIA3, MTX1, HFE, ZDHHC12, GADD45G, B9D1, DUXAP7, SRRD, CTD-2062F14.2, DNASE1L3, CTD-2184D3.1, SLC38A9, RP11-209A2.1, DHRS7B, CHL1, TLR6, ZNF780A, TBC1D27P, SYT9, CACNB4, CD180, RNASEH2C, WASH2P, CHEK2,
LYSET, DCAKD, NDUFA8, MRPS9, TFIP11, ZNF684, PPP1R14A, SCHIP1, MRPL14, HSD17B2, SLC30A10, CACNA1F, GADL1, DAMA-236L13.20, TVP23C, TUBBP1, COMMD3, PHKG2, PIGW, OAS1, MYB, RP11-10O17.1, ELOCP33, MRE11, GPR12,
USP38, MRPL24, GFRAL, CTD-2545G14.7, FAM216A, TRPM8, ENTREP3, SYT17, RIC3, USP6, DHX29, CFAP97D1, SLC23A3, TMPRSS3, SPRYD7, RFX2, DPY19L2P2, WDR89, CCDC157, DECR2, FZD3, CD2BP2, CORO7, P4HA3, ZNF519,
RP11-404O13.4, ZNF18, NALF1, C4BPB, NDN, MYOZ3, DNAJC24, SLC25A33, ZNF493, ATP1B4, ZNF774, LYRM7, TMEM67, ZNF284, TNFRSF17, SMC5, STAC2, SLC60A1, POLN, OSTC, COL21A1, HDAC4, RP11-124D2.7, WASL, MICOS13,
HDHD5, DADB-127H9.10, PITPNA, TIMM21, CCDC167, GABRA2, RP11-475C16.1, NDUFAF3, ARMH4, RPL29P19, HYLS1, SRD5A1, ACTG1P17, PRR19, SYTL4, TRIM34, RP11-15G8.1, RP11-386I23.1, BCL2L15, B3GNT4, RTL8C, SEC14L3, RNF125, AC073065.3, IAPP,
TMEM156, ZNF215, ZNF396, FAM204A, RP3-370M22.8, CA5A, METTL8, KLF4, DGUOK, RP11-353H3.1, PIGL, NWD1, ROCK1P1, NUDT6, ZNF273, RPL23AP82, SLC25A45, SLC61A1, NFKB1, DMGDH, ACSS2, ASB18, MIS12, ZNF404, NGEF,
AURKAIP1, AC010886.2, SELENOH, DLEU1, RDH16, SCAND2P, SIGLEC11, SH2D3A, ARSB, CEP43, PACRGL, ADD2, TJAP1, PSMA1, CLDN12, TMEM17, RRN3P1, KYNU, MTRNR2L7, SYDE2, COMMD3-BMI1, ANKRD62, NAALADL2, HSD3B7, L1TD1,
ZBED5, PBLD, ZNF573, ST3GAL2, KRT18P59, POU5F1, WIPF3, CSNK2B, POLR2D, HMGB1P39, ZNF788P, RP5-994D16.11, MOV10L1, FLAD1, RP11-484L7.1, WDR73, FABP2, HPSE, BEND2, STAG1, DHODH, GPALPP1, WASH6P, RALBP1, PAG1,
APTX, RILPL2, ZNF7, RAB11A, IL1RAP, TP53I13, PLA2G12A, MROH7, UFD1, AC129778.2, TEDDM1, RP11-425L10.1, ZNF169, NOS1, TMEM154, RPSAP75, DLX6, ATP7A, SPAAR, THUMPD1, MTCO2P12, PPHLN1, RP11-134G8.6, RP11-848P1.9, NSUN5P2,
MARCHF2, MINDY2, ZFP92, FAM180A, RP11-402K9.1, MACC1, WHAMMP3, ZNF385C, WDR54, FXN, RBM22P2, GPR173, SYT5, SSR2, PER2, CTD-2026D20.3, PLEKHG2, LETM1, RRM2, POGLUT1, METTL21A, OPRK1, BGN, AC006386.1, AC012005.1
